# TG(18:1(11Z)/22:6(4Z,7Z,10Z,13Z,16Z,19Z)/20:3(5Z,8Z,11Z))

Organism: Homo sapiens
Source: Harmonizome dataset HMDB Metabolites of Enzymes
Set type: metabolite
Association: protein-metabolite associations by manual literature curation
Measurement: association by literature curation

Genes (34):
APOA4, CPT1B, CEL, SLC27A1, MOGAT2, MOGAT3, CPT2, LIPG, APOA1, DGAT1, APOB, PNLIPRP1, LIPA, PNLIP, CETP, LIPF, CD36, PNPLA3, CPT1A, APOA5, PNPLA4, APOC3, P4HB, APOE, CES1,
LIPE, MOGAT1, LIPC, DGAT2, MTTP, PNLIPRP2, LPL, MGLL, PLB1

Link: http://www.hmdb.ca/metabolites/HMDB49663
